negative regulation of cell division (GO:0051782)
Caenorhabditis elegans, WormEnrichr library GO Biological Process AutoRIF Predicted zscore

Set type: genes predicted for the term from their co-expression with genes already linked to it

Genes (200):
mtm-3, swsn-4, lin-13, pop-1, top-2, mask-1, lin-66, sel-8, daf-19, hmp-2, him-1, ssl-1, C32D5.10, pqn-87, chd-3, ced-9, mig-38, dcap-2, dpy-28, sup-17, let-418, T09B4.5, gogo-1, pbrm-1, pole-1,
ani-1, W04A8.6, hmp-1, pkn-1, hrpu-1, pqn-59, K10C3.4, zfp-1, F41H10.3, tres-1, clr-1, gei-4, smk-1, capg-1, gsox-1, cip-2A, cdh-4, lron-11, B0511.12, emb-5, F56C9.10, src-1, tol-1, unc-34, tsct-2,
mbk-2, mel-11, ing-3, alg-2, swsn-7, arrd-4, sdn-1, hrpr-1, hmr-1, set-16, dpy-21, sax-7, sax-3, let-711, ceh-44, lin-59, gex-2, mep-1, egl-27, egrh-3, csb-1, sur-2, pygo-1, cbp-1, pig-1,
rig-4, F53B3.5, isw-1, eya-1, sdc-3, magi-1, apr-1, bltp-2, cdc-25.2, pis-1, jmjd-2, kin-4, let-526, ten-1, R04E5.8, unc-84, Y48G1C.8, crb-1, W05H9.4, Y50D7A.8, npp-7, C52B9.8, smc-3, mab-20, pqn-15,
pqn-41, sor-1, ebax-1, par-3, cls-3, nlr-1, C50F2.2, phf-10, hcp-6, B0228.6, bet-2, ptp-3, swsn-1, sam-10, ddr-2, wnk-1, bet-1, panl-3, ulp-2, gid-1, let-502, let-765, unc-40, srgp-1, tmem-131,
egl-46, T26C12.3, mrck-1, vab-15, pqn-65, inx-3, lin-36, ccr-4, coh-1, spc-1, pqn-20, ama-1, dip-2, snrp-200, sumv-1, ldb-1, F12F6.1, ubr-5, mcd-1, set-26, ceh-6, C06B8.7, tlk-1, hda-1, noca-1,
ppm-1.D, F46H5.4, sup-26, tam-1, trpp-9, attf-3, scc-3, rbr-2, citk-1, nhl-2, lsy-12, vab-1, ztf-6, unc-71, miz-1, K09F5.6, sin-3, cam-1, prp-8, igcm-3, gei-8, spat-3, lex-1, F31A3.5, pqe-1,
smc-4, ceh-58, baz-2, scpl-3, arid-1, nhr-20, xpo-1, asd-1, Y77E11A.7, lat-1, icp-1, csk-1, cdc-14, rin-1, mel-28, afd-1, M03C11.3, dpy-22, cbpl-1, daf-1, cnt-2, efn-4, cnk-1, chd-7, maco-1
